Phenotype: ventrolateral optic tract
Species: Danio rerio
Database: ZFIN single-gene phenotypes, by affected structure or process
Identifier: ZFA:0000708
Synonyms: ventrolateral optic tracts
Parent terms: is a diencephalic white matter; part of optic tract
Aspect: zebrafish anatomy

Genes whose perturbation gives this phenotype (1):
- gdf6a (growth differentiation factor 6a): (agenesis) gdf6a<s327/s327> (TL) ZDB-PUB-051207-7; (quality) gdf6a<s327> ZDB-PUB-060503-2
